# chloride transport

Organism: Mus musculus
Source: Gene Ontology annotations
Aspect: biological process
Evidence codes: IBA biological aspect of ancestor; IDA direct assay; IEA electronic annotation; IGI genetic interaction; IMP mutant phenotype; ISA sequence alignment; ISO sequence orthology; ISS sequence or structural similarity; TAS traceable author statement

The directed movement of chloride into, out of or within a cell, or between cells, by means of some agent such as a transporter or pore.

Genes annotated directly (46):
- Slc17a7 (solute carrier family 17 (sodium-dependent inorganic phosphate cotransporter), member 7): involved in, ISO
- Clcn4 (chloride channel, voltage-sensitive 4): involved in, IEA; ISS; ISO
- P2rx5 (purinergic receptor P2X, ligand-gated ion channel, 5): involved in, IDA PMID:36940138; IEA; ISO
- Slc4a1 (solute carrier family 4 (anion exchanger), member 1): involved in, IDA PMID:17690150
- Clic3 (chloride intracellular channel 3): involved in, ISS; IBA; IEA; ISO
- Wnk4 (WNK lysine deficient protein kinase 4): acts upstream of or within, IDA PMID:14769928
- Slc26a6 (solute carrier family 26, member 6): acts upstream of or within, IDA PMID:11459928; IDA PMID:11842009 | involved in, IDA PMID:12119287; IMP PMID:16141316; IMP PMID:16532010; IMP PMID:20150244; 4 more
- Cftr (CF transmembrane conductance regulator): acts upstream of or within, IGI with Ahcyl1 (occurs in pancreatic ductal cell; occurs in pancreas) PMID:19033647 | involved in, ISO; IEA
- Clca2 (chloride channel accessory 2): acts upstream of or within, IMP PMID:15284223 | involved in, IEA
- Slc26a1 (solute carrier family 26 (sulfate transporter), member 1): acts upstream of or within, IDA PMID:12590734 | involved in, IDA PMID:12217875
- Slc12a4 (solute carrier family 12, member 4): involved in, IBA
- Slc12a5 (solute carrier family 12, member 5): acts upstream of or within, IMP PMID:11395011 | involved in, IBA; ISO; IEA
- Ano6 (anoctamin 6): acts upstream of or within, IDA PMID:20056604; IMP (occurs in dendritic cell) PMID:23159814 | involved in, ISO
- Clcc1 (chloride channel CLIC-like 1): involved in, ISO
- Slc26a7 (solute carrier family 26, member 7): acts upstream of or within, IDA PMID:15591059 | involved in, IEA; ISO
- Clcnkb (chloride channel, voltage-sensitive Kb): involved in, IEA; IBA; ISO
- Slc4a2 (solute carrier family 4 (anion exchanger), member 2): involved in, IDA PMID:17690150
- Clcnka (chloride channel, voltage-sensitive Ka): involved in, IEA; IBA
- Gabre (gamma-aminobutyric acid (GABA) A receptor, subunit epsilon): acts upstream of or within, ISS PMID:10804200 | involved in, IEA
- Gabrq (gamma-aminobutyric acid type A receptor subunit theta): acts upstream of or within, ISS PMID:10804200
- Best2 (bestrophin 2): acts upstream of or within, IDA PMID:16707793
- Tspo (translocator protein): involved in, ISO; IEA
- Slc12a7 (solute carrier family 12, member 7): involved in, IBA
- Bsnd (barttin CLCNK type accessory beta subunit): involved in, IEA; IBA; ISO
- Clca3a1 (chloride channel accessory 3A1): acts upstream of or within, IDA PMID:9822685 | involved in, IEA
- Clca4a (chloride channel accessory 4A): acts upstream of or within, IMP PMID:15284223 | involved in, IEA
- Best1 (bestrophin 1): acts upstream of or within, ISO
- Ano1 (anoctamin 1, calcium activated chloride channel): acts upstream of or within, IDA PMID:20056604; IDA (occurs in experimentally modified cell in vitro) PMID:23532839; IDA (occurs in fetal thymocyte) PMID:23532839 | involved in, IDA PMID:18724360; IMP PMID:28963502; ISO; IEA
- Slc26a9 (solute carrier family 26, member 9): acts upstream of or within, IDA PMID:15800055 | involved in, ISO
- Slc12a6 (solute carrier family 12, member 6): involved in, IBA
- Clcn2 (chloride channel, voltage-sensitive 2): involved in, IMP PMID:20357128; IEA; IBA; ISO
- Clcn6 (chloride channel, voltage-sensitive 6): involved in, IEA; ISS; IBA; ISO
- Glra1 (glycine receptor, alpha 1 subunit): involved in, IEA; ISS; ISO
- Clic1 (chloride intracellular channel 1): acts upstream of or within, ISO | involved in, IBA
- Ano7 (anoctamin 7): acts upstream of or within, IDA PMID:20056604
- Slc26a8 (solute carrier family 26, member 8): involved in, ISS; IEA; ISO
- Gabrr2 (gamma-aminobutyric acid type A receptor subunit rho 2): acts upstream of or within, TAS PMID:12019334 | involved in, IEA
- Pacc1 (proton activated chloride channel 1): involved in, IMP PMID:31023925; IEA; ISO
- Clcn1 (chloride channel, voltage-sensitive 1): acts upstream of or within, IMP PMID:2453798 | involved in, IEA; IBA; ISO
- Nmur1 (neuromedin U receptor 1): involved in, ISO
- Clic4 (chloride intracellular channel 4): acts upstream of or within, ISO PMID:10593946 | involved in, IBA
- Ano2 (anoctamin 2): acts upstream of or within, IDA PMID:20056604; IMP (occurs in olfactory receptor cell; occurs in olfactory epithelium) PMID:21516098; IMP (occurs in olfactory receptor cell; occurs in vomeronasal organ epithelium) PMID:21516098; IDA (occurs in experimentally modified cell in vitro) PMID:23532839; 1 more
- Slc5a8 (solute carrier family 5 (iodide transporter), member 8): involved in, ISS; IEA; ISO
- Clca1 (chloride channel accessory 1): acts upstream of or within, ISA PMID:10049711 | involved in, IEA
- Slc26a5 (solute carrier family 26, member 5): involved in, ISS; ISO; IEA
- Clcn5 (chloride channel, voltage-sensitive 5): acts upstream of or within, ISO | involved in, IEA; ISO

Genes annotated directly: involved in, IBA; ISO (4):
Slc12a1, Slc12a3, Clic5, Slc12a2

Genes annotated directly: involved in, IEA (17):
Clca3a2, Clca3b, Clca4b, Clcn7, Gabra1, Gabra2, Gabra3, Gabra4, Gabra5, Gabra6, Gabrg1, Gabrg3, Gabrr3, Glra2, Glra3, Glrb, Slc6a14

Genes annotated directly: involved in, IEA; ISO (5):
- Clcn3 (chloride channel, voltage-sensitive 3)
- Clns1a (chloride channel, nucleotide-sensitive, 1A)
- Gabrg2 (gamma-aminobutyric acid type A receptor, subunit gamma 2)
- Ttyh1 (tweety family member 1)
- Ttyh3 (tweety family member 3)

Further genes annotated to more specific terms (62):
- Slc25a14 (solute carrier family 25 (mitochondrial carrier, brain), member 14)
- P2ry6 (pyrimidinergic receptor P2Y, G-protein coupled, 6)
- Nmur2 (neuromedin U receptor 2)
- Kcnk2 (potassium channel, subfamily K, member 2)
- Slc17a8 (solute carrier family 17 (sodium-dependent inorganic phosphate cotransporter), member 8)
- Slc4a3 (solute carrier family 4 (anion exchanger), member 3)
- Glra4 (glycine receptor, alpha 4 subunit)
- Ano10 (anoctamin 10)
- Slc1a4 (solute carrier family 1 (glutamate/neutral amino acid transporter), member 4)
- Gabrp (gamma-aminobutyric acid type A receptor subunit pi)
- Gabrd (gamma-aminobutyric acid (GABA) A receptor, subunit delta)
- Slc26a11 (solute carrier family 26, member 11)
- Clic6 (chloride intracellular channel 6)
- Kcnk1 (potassium channel, subfamily K, member 1)
- Best3 (bestrophin 3)
- Ano5 (anoctamin 5)
- Slc25a27 (solute carrier family 25, member 27)
- Slc6a2 (solute carrier family 6 (neurotransmitter transporter, noradrenalin), member 2)
- Slc1a3 (solute carrier family 1 (glial high affinity glutamate transporter), member 3)
- Apol9a (apolipoprotein L 9a)
- Slc1a7 (solute carrier family 1 (glutamate transporter), member 7)
- Gabrb3 (GABRB3, gamma-aminobutyric acid type A receptor subunit beta 3)
- Apol10a (apolipoprotein L 10A)
- Mfsd8 (major facilitator superfamily domain containing 8)
- Ano9 (anoctamin 9)
- Slc12a9 (solute carrier family 12 (potassium/chloride transporters), member 9)
- Slc26a3 (solute carrier family 26, member 3)
- Gabrb2 (gamma-aminobutyric acid type A receptor subunit beta 2)
- Gabrr1 (gamma-aminobutyric acid type A receptor subunit rho 1)
- Slc12a8 (solute carrier family 12 (potassium/chloride transporters), member 8)
- Gabrb1 (gamma-aminobutyric acid type A receptor subunit beta 1)
- Slc1a1 (solute carrier family 1 (neuronal/epithelial high affinity glutamate transporter, system Xag), member 1)
- Apol7a (apolipoprotein L 7a)
- Lrrc8a (leucine rich repeat containing 8A VRAC subunit A)
- Pcyox1 (prenylcysteine oxidase 1)
- Ano4 (anoctamin 4)
- Slc17a6 (solute carrier family 17 (sodium-dependent inorganic phosphate cotransporter), member 6)
- Apol7b (apolipoprotein L 7b)
- Apol7e (apolipoprotein L 7e)
- Apol10b (apolipoprotein L 10B)
- Casr (calcium-sensing receptor)
- Apol11a (apolipoprotein L 11a)
- Aqp6 (aquaporin 6)
- Slc4a8 (solute carrier family 4 (anion exchanger), member 8)
- Slc6a1 (solute carrier family 6 (neurotransmitter transporter, GABA), member 1)
- Apol11b (apolipoprotein L 11b)
- P2ry4 (pyrimidinergic receptor P2Y, G-protein coupled, 4)
- Slc26a4 (solute carrier family 26, member 4)
- Chrm5 (cholinergic receptor, muscarinic 5)
- Slc4a9 (solute carrier family 4, sodium bicarbonate cotransporter, member 9)
- Ostm1 (osteopetrosis associated transmembrane protein 1)
- Apol9b (apolipoprotein L 9b)
- Chgb (chromogranin B)
- Slc26a2 (solute carrier family 26 (sulfate transporter), member 2)
- Ttyh2 (tweety family member 2)
- Tmc4 (transmembrane channel-like gene family 4)
- Ano8 (anoctamin 8)
- Slc26a10 (solute carrier family 26, member 10)
- Apol7c (apolipoprotein L 7c)
- Ucp2 (uncoupling protein 2 (mitochondrial, proton carrier))
- Apol8 (apolipoprotein L 8)
- Oca2 (oculocutaneous albinism II)

Identifier: GO:0006821
Parent terms: is a monoatomic anion transport; is a inorganic anion transport
Child terms with annotated genes: transepithelial chloride transport (10); chloride transmembrane transport (124)
